BL6517 (BMI1)
Homo sapiens, Harmonizome dataset NURSA Protein Complexes

Set type: protein complex
Association: protein-protein complex associations by identification of protein in complex recovered using IP-MS
Measurement: protein complex by immuno-precipitation followed by mass spectrometry

Genes (150):
ACACA, ACTB, ACTG1, ACTL6A, ALYREF, AMOTL2, ANAPC1, ANKRD17, ANKRD27, ARID1A, ARID1B, BAG2, BAG3, BMI1, BTBD10, C2orf78, C4A, CBX4, CBX8, CDC16, CDYL, CLTC, DCD, DDX19B, DDX5,
DNPEP, DPF2, DRC7, DSG1, DSP, DST, EEF1A1, EEF1G, EML4, ENO1, EPRS1, EXOSC10, EXOSC9, FASN, FAT1, FBXO30, FLNA, FOXP4, GAPDH, GAR1, GTF2I, HECTD3, HNRNPD, HNRNPH1, HNRNPK,
HNRNPL, HNRNPM, HNRNPU, HSP90AA1, HSP90AB1, HSPA1A, HSPA1B, HSPA1L, HSPA2, HSPA5, HSPA6, HSPA8, HSPB1, IVNS1ABP, JRK, KCTD20, KDM7A, LIMS2, LMNA, LSM12, LYZ, MAOA, MKI67, MTREX, MZT2A,
MZT2B, NACC1, NAT10, NEDD1, NME7, NOBOX, NPM1, NUCLEOLIN, NUFIP2, NUMA1, OSBPL10, OSBPL9, PARP1, PCBP1, PCBP2, PHC2, PHC3, POLDIP3, POLR2E, PRKDC, PRPF19, RBBP4, RBM33, RFC2, RFC4,
RFC5, RING1, RNF2, RPL11, RPL7, RPLP2, RPS3, RPS4X, RPS8, RUVBL2, SEC13, SEC31A, SEMA3E, SFPQ, SLC19A3, SMARCA2, SMARCA4, SMARCB1, SMARCC1, SMARCC2, SMARCD1, SMARCE1, SNRPA1, TAF10, TFEB,
TFG, TOP2A, TOP2B, TP53BP1, TTN, TUBA1C, TUBA3E, TUBA4A, TUBB, TUBB2A, TUBB2B, TUBB3, TUBB4B, TUBB6, TUBG1, TUBG2, TUBGCP2, TUBGCP3, TUBGCP4, TUBGCP5, TUBGCP6, USP28, VIM, WDR5, YWHAE
